# autosomal dominant intellectual developmental disorder 31

Organism: Homo sapiens
Source: Rat Genome Database disease ontology annotations
Evidence codes: IAGP association of genotype and phenotype

An autosomal dominant intellectual developmental disorder that has material basis in an autosomal dominant mutation of the PURA gene on chromosome 5q31.3.

Genes annotated directly (1):
- PURA (purine rich element binding protein A): IAGP from ClinVar; IAGP from OMIM; IAGP from ClinVar PMID:25439098; 2 more

Identifier: DOID:0070061
Synonyms: autosomal dominant mental retardation 31; autosomal dominant non-syndromic intellectual disability 31; GLOBAL DEVELOPMENTAL DELAY-VISUAL ANOMALIES-PROGRESSIVE CEREBELLAR ATROPHY-TRUNCAL HYPOTONIA SYNDROME; MRD31; NEDRIHF; neurodevelopmental disorder with neonatal respiratory insufficiency, hypotonia, and feeding difficulties
Parent terms: is a autosomal dominant intellectual developmental disorder
